Organism: Drosophila melanogaster
Source: Gene Ontology annotations
Aspect: biological process
Evidence codes: IBA biological aspect of ancestor; IMP mutant phenotype

Genes annotated directly (1):
- hd (humpty dumpty): involved in, IMP PMID:15854909; IBA

Further genes annotated to more specific terms (17):
PolD2, Mcm5, Cdc45, Mcm7, Mcm6, dup, dap, dpa, PolD3, PolA1, Psf1, PolE2, Mcm3, mei-218, Mcm2, spn-A, DNAlig1

GO term: nuclear DNA replication
The DNA-dependent DNA replication that occurs in the nucleus of eukaryotic organisms as part of the cell cycle.
Identifier: GO:0033260
Synonyms: DNA replication involved in S phase; DNA replication involved in S-phase; nuclear cell cycle DNA replication
Parent terms: is a cell cycle DNA replication
Child terms with annotated genes: premeiotic DNA replication (7); DNA replication preinitiation complex assembly (2); nuclear cell cycle DNA replication initiation (5); DNA strand elongation involved in nuclear cell cycle DNA replication (1); mitotic DNA replication (13)
